Organism: Pseudomonas aeruginosa PAO1
Source: Gene Ontology annotations
Aspect: cellular component
Evidence codes: IEA electronic annotation

Genes annotated directly (1):
- PA3761 (N-acetyl-D-glucosamine phosphotransferase system transporter): located in, IEA

GO term: organelle inner membrane
The inner, i.e. lumen-facing, lipid bilayer of an organelle envelope; usually highly selective to most ions and metabolites.
Identifier: GO:0019866
Parent terms: is a organelle membrane; part of organelle envelope
